# TEAD2 (TEA domain transcription factor 2)

Organism: Homo sapiens
Source: ChEA3 tissue library, upper GI
Content: genes co-expressed with the factor in samples of this tissue

Co-expressed genes (300):
RP4-785G19.2 CLTRN BANF1P3 RP11-544O24.2 RPS10P3 PDE1B GUCY1B1 AGTR1 RP11-58A11.2 GPS2P2 CBX3P1 GBP5 AP001052.1 RPSAP37 BMPR1A FAM27E3 LTO1P1 C1GALT1P1 RGL4 RP11-478C6.6 TACR2 XXBAC-B562F10.12 SYS1-DBNDD2 ARHGAP31 PMEL
CDON ZNF789 AC005776.1 TNFSF13B LDHBP1 CTD-3138B18.4 ATP8A2P1 AC108925.1 RPL14P5 RP11-10L12.2 GLIS1 NF1P12 TMEM240 OR5C1 SMAD7 RP11-719K4.3 XXBAC-BPG181M17.5 HSPE1P27 HBP1 AC009065.1 KLHL10 PPIHP1 MTCO1P14 RP11-554L12.2 CTD-2647E9.1
RP11-447H19.3 C4orf50 TRO FGD5 GS1-44D20.1 ITGB1P1 RP11-568G11.4 RP11-613E4.5 SLC25A5P2 RP5-877J2.1 RP11-67P15.1 LIPN UPF3AP1 FKBP4P1 ZIM3 BRD7P4 MAGEA2 RP11-591L14.1 ZNF222 TSPAN32 ELOVL3 KRTAP1-5 LAMA2 C11orf96 AP000654.5
EMC3-AS1 RP5-1120P11.4 NID1 BDH2P1 RP11-760D2.7 YME1L1P1 RP11-261C10.8 RP5-1119A7.11 MAP4K3 DYNLL1P3 EYA4 MMD RP5-972B16.2 RBMX GEM DNAJC19P9 RP11-62E14.2 FKBP4P6 DUSP8P5 RP11-972K6.1 RP11-162P23.2 ASIP PCDHGC5 PDSS1P1 RP4-799P18.5
IGHV3-13 RP11-1217F2.9 SMYD1 MAP2K4 TTLL2 BLM CTAGE9 PGAM4 RP11-320L11.2 KBTBD11-OT1 F8 GPR156 TMEM171 CD37 NXPH3 RP11-760D2.13 RP5-837I24.1 CXCR1 FBXL14 RP11-231C18.3 ANKFY1 RP11-64B16.2 CYP2D7 OPN1SW UBE2V1P1
UBE2V1P2 IL18R1 RPL5P1 ADAMTS10 STOM RP11-566K19.8 FNTA PTGIS AC055733.1 SLC1A7 EIF3F SMOC2 RP11-849F2.10 TDRD10 C1R RAB43P1 AC015688.3 SOCS1 NUDT19 INSRR CCDC47 ACKR1 SNX25P1 RP11-124L9.1 C2orf15
HRCT1 LIPJ PNPLA6 NRROS MYH13 CALM2P2 ZNF451 CHIA COLEC11 AL049829.1 YWHAZP3 TCEAL6 CSNK2A3 RP4-765C7.2 LEP KRT8P11 HGSNAT MAP3K3 TM2D1 LRCH2 MTM1 KRT8P39 ZNF737 HIGD1A TRMT112P6
CLEC4G HSD17B7P2 ZBTB44 PBXIP1 RPL7P21 PRDM13 CD248 KRT90P RP11-1084J3.1 SPDYE22P NRBF2P3 TTC38 KRTAP5-7 NF1P9 CTD-2192J16.24 PNRC2P1 THRA TNFSF12-TNFSF13 EXD1 PPP1R26P1 EEF1DP4 PAICSP4 RP11-288K12.1 RP3-354N19.3 SPATA25
AC002543.2 GULP1 RP11-680G24.4 C11orf21 RPL21P122 EEF1GP1 LOXL3 LPIN2 SH3PXD2B SUDS3P1 PLAAT5 CTH HADHAP1 LPAR4 SERTAD1 IRF9 GTF2B GGNBP1 TIMM9P2 CSKMT USP44 NUDT18 DMRT2 PDCD6IPP1 SPMIP3
AFTPH ITGA9 NUGGC RP11-453D16.2 ACSM4 TP53INP1 FOSB PLSCR5 RHAG PDE3A RP11-701H24.9 TSPYL1 NOTO RP11-140L24.4 ABHD14A MIER3 ZFP37 CXCL12 SMARCA2 CTD-2319I12.10 CDS2 TMEM134 AC007163.1 RP11-266L9.1 LHPP
NQO2 TRIM23 ARHGEF37 WBP2 ZGLP1 RP11-302B13.5 RPS27P27 SERPINI1 RP11-540D14.8 NELFCD SLC7A13 ALOX12P2 CCR7 CR1L MAP2K6 SEC22C CYBRD1 CYB561D2 SLC35E2B ITGA8 RPL4P5 CCDC8 AOX1 TAPBP HOXB6
MED11 LARGE1 ZNF322P1 BLTP3A FIBIN RPL12P36 PPIAP31 CTD-2587H24.1 TMPRSS9 BPIFC SIGLECL1 GAPDHP76 NOP58 CICP11 SELENBP1 PIK3R3 LPAR1 RPS4XP9 KCNJ16 CAPRIN2 RP1-95L4.3 BAGE2 RP11-428J1.2 RP11-32P22.1 RLIG1
